Organism: Mus musculus
Source: Rat Genome Database disease ontology annotations
Evidence codes: IAGP association of genotype and phenotype; IDA direct assay; IMP mutant phenotype; ISO sequence orthology

Genes annotated directly (48):
- Lmo2 (LIM domain only 2): ISO from CTD PMID:19246562; ISO from CTD PMID:2034676
- Pdgfra (platelet derived growth factor receptor, alpha polypeptide): ISO PMID:24486648
- Bcl11b (B cell leukemia/lymphoma 11B): ISO from CTD PMID:20972433
- Akr1c18 (aldo-keto reductase family 1, member C18): treatment, ISO PMID:26116659
- Tyk2 (tyrosine kinase 2): ISO from CTD PMID:23471820
- Hmga1 (high mobility group AT-hook 1): IAGP from MouseDO
- Card11 (caspase recruitment domain family, member 11): ISO PMID:25384343
- Fbxw7 (F-box and WD-40 domain protein 7): ISO from CTD PMID:19246562
- Gata2 (GATA binding protein 2): ISO from ClinVar PMID:25741868
- Zfp36l2 (zinc finger protein 36, C3H type-like 2): ISO from CTD PMID:28671688
- Stat3 (signal transducer and activator of transcription 3): ISO from CTD PMID:19796711
- Kras (Kras proto-oncogene, GTPase): IMP PMID:23673656
- Myb (Myb proto-oncogene, transcription factor): ISO from CTD PMID:17435759; ISO from ClinVar PMID:28492532
- Ctcf (CCCTC-binding factor): ISO from CTD PMID:28671688
- Mtor (mechanistic target of rapamycin kinase): ISO from CTD PMID:19246562
- Bcl2 (B cell leukemia/lymphoma 2): ISO from CTD PMID:23471820
- Jak1 (Janus kinase 1): ISO PMID:18559588
- Cxcr4 (C-X-C motif chemokine receptor 4): treatment, ISO PMID:26931577
- Tcl1 (T cell lymphoma breakpoint 1): ISO PMID:10077617
- Il7r (interleukin 7 receptor): ISO from CTD PMID:21892159
- Stat5b (signal transducer and activator of transcription 5B): ISO from CTD PMID:29200404
- Dnmt3a (DNA methyltransferase 3A): ISO from ClinVar | disease progression, ISO PMID:23341344 | susceptibility, ISO PMID:26072070
- Rpl11 (ribosomal protein L11): ISO PMID:23377281
- Cnot3 (CCR4-NOT transcription complex, subunit 3): ISO from CTD PMID:23263491
- Runx1 (runt related transcription factor 1): IMP PMID:16051740 | disease progression, ISO PMID:21828118
- Nup98 (nucleoporin 98): ISO PMID:10477737
- Ezh2 (enhancer of zeste 2 polycomb repressive complex 2 subunit): IMP PMID:22431509
- Jak3 (Janus kinase 3): ISO PMID:25193870
- Tlx1 (T cell leukemia, homeobox 1): ISO from CTD PMID:20972433
- Notch1 (notch 1): ISO from ClinVar PMID:15472075; ISO from CTD PMID:19246562; ISO from CTD PMID:25585350
- Bax (BCL2-associated X protein): ISO from ClinVar
- Lyl1 (lymphoblastomic leukemia 1): ISO from OMIM
- Stat1 (signal transducer and activator of transcription 1): ISO from CTD PMID:23471820
- Nbn (nibrin): IAGP from MouseDO
- Cdkn2a (cyclin dependent kinase inhibitor 2A): IDA PMID:23178376; IMP PMID:19759355; ISO PMID:17507663; 1 more | disease progression, IMP PMID:16407836
- Bcl10 (B cell leukemia/lymphoma 10): ISO from ClinVar
- Ccnd3 (cyclin D3): ISO from CTD PMID:28671688
- Spi1 (Spi-1 proto-oncogene): ISO from CTD PMID:28671687
- Ptpn11 (protein tyrosine phosphatase, non-receptor type 11): ISO from ClinVar PMID:11992261
- Smarca4 (SWI/SNF related, matrix associated, actin dependent regulator of chromatin, subfamily a, member 4): ISO from CTD PMID:28671688
- Abcg2 (ATP binding cassette subfamily G member 2 (Junior blood group)): ISO from CTD PMID:20019844
- Rpl10 (ribosomal protein L10): ISO from CTD PMID:23263491
- Tal1: ISO from CTD PMID:19246562
- Lmo1 (LIM domain only 1): ISO from CTD PMID:19246562; ISO from CTD PMID:2034676
- Rpl5 (ribosomal protein L5): ISO from CTD PMID:23263491; ISO PMID:23263491
- Phf6 (PHD finger protein 6): ISO from CTD PMID:20228800
- Ptpn2 (protein tyrosine phosphatase, non-receptor type 2): ISO from CTD PMID:20473312
- Mycn (Mycn proto-oncogene, bHLH transcription factor): ISO from CTD PMID:28671688

Further genes annotated to more specific terms (43):
- Nras (Nras proto-oncogene, GTPase)
- Tal2
- Ikzf2 (IKAROS family zinc finger 2)
- Zeb2 (zinc finger E-box binding homeobox 2)
- Foxp3 (forkhead box P3)
- Bmp6 (bone morphogenetic protein 6)
- Ccr7 (C-C motif chemokine receptor 7)
- Il5 (interleukin 5)
- Cntn2 (contactin 2)
- Ifna2 (interferon alpha 2)
- Irf4 (interferon regulatory factor 4)
- Ifng (interferon gamma)
- Csnk2a1 (casein kinase 2, alpha 1 polypeptide)
- Cd80 (CD80 antigen)
- Icos (inducible T cell co-stimulator)
- Ccr4 (C-C motif chemokine receptor 4)
- Fyn (Fyn proto-oncogene, Src family tyrosine kinase)
- Hnrnpa2b1 (heterogeneous nuclear ribonucleoprotein A2/B1)
- Terf2 (telomeric repeat binding factor 2)
- Trp53 (transformation related protein 53)
- Gata3 (GATA binding protein 3)
- Il10 (interleukin 10)
- Cd274 (CD274 antigen)
- Gpr183 (G protein-coupled receptor 183)
- Tnfsf8 (tumor necrosis factor (ligand) superfamily, member 8)
- Cd28 (CD28 antigen)
- Il4 (interleukin 4)
- Csnk2b (casein kinase 2, beta polypeptide)
- Prkcb (protein kinase C, beta)
- Ctla4 (cytotoxic T-lymphocyte-associated protein 4)
- Il2 (interleukin 2)
- Birc5 (baculoviral IAP repeat-containing 5)
- Il6 (interleukin 6)
- Vav1 (vav guanine nucleotide exchange factor 1)
- Fas (Fas cell surface death receptor)
- Atm (ataxia telangiectasia mutated)
- Csnk1a1 (casein kinase 1, alpha 1)
- Ifna1 (interferon alpha 1)
- Trp73 (transformation related protein 73)
- Cd68 (CD68 antigen)
- Plcg1 (phospholipase C, gamma 1)
- Cd163 (CD163 antigen)
- Cd86 (CD86 antigen)

Disease: T-cell acute lymphoblastic leukemia
An acute lymphoblastic leukemia that is characterized by too many T-cell lymphoblasts found in the bone marrow and blood.
Identifier: DOID:5603
Synonyms: acute T-cell leukemia; acute T-cell leukemias; acute T-lymphocytic leukemia; acute T-lymphocytic leukemias; Early T cell progenitor acute lymphoblastic leukemia; MYB-RELATED CONDITION
Parent terms: is a T-cell non-Hodgkin lymphoma; is a acute lymphoblastic leukemia
Child terms with annotated genes: adult T-cell leukemia/lymphoma (46); T-cell large granular lymphocyte leukemia (2); T-cell prolymphocytic leukemia (4); T-cell adult acute lymphocytic leukemia (2)
